negative regulation of interleukin-34 production (GO:0150159)
Homo sapiens, miEAA, GO Annotations mature

microRNAs (2):
hsa-miR-28-5p hsa-miR-31-5p
